Organism: Caenorhabditis elegans
Source: Gene Ontology annotations
Aspect: biological process
Evidence codes: IMP mutant phenotype

Genes annotated directly (4):
- cul-2 (Cullin-2): involved in, IMP PMID:15215209
- elc-1 (Elongin-C): involved in, IMP PMID:15215209
- rbx-1 (RING-box protein 1): involved in, IMP PMID:15215209
- zyg-11 (Early embryogenesis protein zyg-11): involved in, IMP PMID:15215209

GO term: sister chromosome movement towards spindle pole involved in meiotic sister chromatid segregation
The directed movement of sister chromosomes from the center of the spindle towards the spindle poles, mediated by the shortening of microtubules attached to the chromosomes, during meiosis II.
Identifier: GO:0051759
Synonyms: meiosis II, sister chromosome movement towards spindle pole
Parent terms: is a meiotic chromosome movement towards spindle pole; part of meiotic sister chromatid segregation
